Organism: Mus musculus
Source: miEAA, GO Annotations indirect mature

microRNAs (7):
- mmu-miR-340-5p
- mmu-miR-362-5p
- mmu-miR-29b-1-5p
- mmu-miR-30e-5p
- mmu-miR-132-3p
- mmu-miR-122-5p
- mmu-miR-34b-5p

microRNA set: positive regulation of N-terminal peptidyl-lysine acetylation (GO:2000761)
